Organism: Homo sapiens
Source: Harmonizome dataset Sanger Dependency Map Cancer Cell Line Proteomics
Set type: cell line
Association: gene-cell line associations by differential expression of genes across cell lines
Measurement: protein expression by mass spectrometry

Higher abundance (98):
- OVCA2 (OVCA2 serine hydrolase domain containing)
- CAP2 (cyclase associated actin cytoskeleton regulatory protein 2)
- SEC13 (SEC13 homolog, nuclear pore and COPII component)
- PKM (pyruvate kinase M1/2)
- SFT2D2 (SFT2 domain containing 2)
- PSMD8 (proteasome 26S subunit, non-ATPase 8)
- FAH (fumarylacetoacetate hydrolase)
- PREX1 (phosphatidylinositol-3,4,5-trisphosphate dependent Rac exchange factor 1)
- GSDMD (gasdermin D)
- LRRC7 (leucine rich repeat containing 7)
- TKTL2 (transketolase like 2)
- KMT2D (lysine methyltransferase 2D)
- COPS3 (COP9 signalosome subunit 3)
- P3H1 (prolyl 3-hydroxylase 1)
- MVP (major vault protein)
- PGM1 (phosphoglucomutase 1)
- TUBB8 (tubulin beta 8 class VIII)
- CTIF (cap binding complex dependent translation initiation factor)
- CUL4B (cullin 4B)
- LDHA (lactate dehydrogenase A)
- ACSL5 (acyl-CoA synthetase long chain family member 5)
- PGD (phosphogluconate dehydrogenase)
- TUBA1C (tubulin alpha 1c)
- TRO (trophinin)
- TNC (tenascin C)
- SLC4A7 (solute carrier family 4 member 7)
- EEF1G (eukaryotic translation elongation factor 1 gamma)
- TK1 (thymidine kinase 1)
- ILK (integrin linked kinase)
- USP37 (ubiquitin specific peptidase 37)
- CAB39L (calcium binding protein 39 like)
- FABP3 (fatty acid binding protein 3)
- COQ6 (coenzyme Q6, monooxygenase)
- IFT27 (intraflagellar transport 27)
- NXN (nucleoredoxin)
- PRKRA (protein activator of interferon induced protein kinase EIF2AK2)
- CSE1L (chromosome segregation 1 like)
- RANBP6 (RAN binding protein 6)
- G6PD (glucose-6-phosphate dehydrogenase)
- PINX1 (PIN2 (TERF1) interacting telomerase inhibitor 1)
- LOC105375686 (uncharacterized LOC105375686)
- SRXN1 (sulfiredoxin 1)
- EPHX1 (epoxide hydrolase 1)
- EEFSEC (eukaryotic elongation factor, selenocysteine-tRNA specific)
- COL6A3 (collagen type VI alpha 3 chain)
- LOC105371637 (uncharacterized LOC105371637)
- EIF3M (eukaryotic translation initiation factor 3 subunit M)
- EIF6 (eukaryotic translation initiation factor 6)
- TPMT (thiopurine S-methyltransferase)
- RNH1 (ribonuclease/angiogenin inhibitor 1)
- FKBP7 (FKBP prolyl isomerase 7)
- RANGAP1 (Ran GTPase activating protein 1)
- KLHL40 (kelch like family member 40)
- RPS26 (ribosomal protein S26)
- ZBED1 (zinc finger BED-type containing 1)
- RPL18A (ribosomal protein L18a)
- CAVIN2 (caveolae associated protein 2)
- PTGR1 (prostaglandin reductase 1)
- ZC3H6 (zinc finger CCCH-type containing 6)
- PTP4A2 (protein tyrosine phosphatase 4A2)
- DOK1 (docking protein 1)
- ANLN (anillin, actin binding protein)
- PSMD12 (proteasome 26S subunit, non-ATPase 12)
- GPR45 (G protein-coupled receptor 45)
- GSTCD (glutathione S-transferase C-terminal domain containing)
- RAB28P1 (RAB28, member RAS oncogene family pseudogene 1)
- TAF9B (TATA-box binding protein associated factor 9b)
- EIF4G2 (eukaryotic translation initiation factor 4 gamma 2)
- RPL32 (ribosomal protein L32)
- SCAF1 (SR-related CTD associated factor 1)
- OLA1 (Obg like ATPase 1)
- SQSTM1 (sequestosome 1)
- ARF4 (ARF GTPase 4)
- GPS1 (G protein pathway suppressor 1)
- TNPO1 (transportin 1)
- TALDO1 (transaldolase 1)
- TNS3 (tensin 3)
- LDHAL6B (lactate dehydrogenase A like 6B)
- HYDIN (HYDIN axonemal central pair apparatus protein)
- RIC8A (RIC8 guanine nucleotide exchange factor A)
- UFSP2 (UFM1 specific peptidase 2)
- DSTN (destrin, actin depolymerizing factor)
- PSMD13 (proteasome 26S subunit, non-ATPase 13)
- CRTAP (cartilage associated protein)
- HDLBP (high density lipoprotein binding protein)
- LRCH3 (leucine rich repeats and calponin homology domain containing 3)
- C11orf68 (chromosome 11 open reading frame 68)
- NOB1 (NIN1 (RPN12) binding protein 1 homolog)
- GCLM (glutamate-cysteine ligase modifier subunit)
- NQO1 (NAD(P)H quinone dehydrogenase 1)
- UBLCP1 (ubiquitin like domain containing CTD phosphatase 1)
- RPS3P1 (ribosomal protein S3 pseudogene 1)
- MYLK (myosin light chain kinase)
- HAUS8 (HAUS augmin like complex subunit 8)
- CNN3 (calponin 3)
- ZNF346 (zinc finger protein 346)
- TXNRD1 (thioredoxin reductase 1)
- EIF4A1 (eukaryotic translation initiation factor 4A1)

Lower abundance (99):
MUC5AC, THOC7, STARD10, BAG5, FRMD8, TTK, LYAR, USP39, LEMD3, MAN2B2, SASH3, ERGIC2, STX17, RAB43, AATF, TRHDE, NGDN, SAMSN1, PTBP3, GEMIN7, PWWP2A, FIP1L1, RABGGTA, TP53I11, SUDS3,
ALDH7A1, NOP10, MED10, KLC4, PKP4, ORC3, MED19, BPTF, ARHGEF6, ACTR5, STRN3, SIGMAR1, NSMCE4A, ZKSCAN1, SPTBN2, C15orf40, PIK3C3, HNRNPA1, STMN3, TCP11L1, UBE2E1, ADO, PEX11B, PDLIM1, TARS2,
LOC101927523, SCAF11, BEX4, NUMB, LSR, WDR11, ZNF703, PHYKPL, MIA2, PABPN1, SLC30A1, SAFB, PAGR1, NDUFAF3, SS18L1, IBA57, NGRN, NIPSNAP1, SLC7A6OS, RHOB, AUH, MED22, CHMP5, PHKA2, CEP250,
NFAT5, DACT3, CDCA2, PDSS2, RCOR3, NKIRAS2, WRAP73, CTSC, SUPV3L1, LCLAT1, SLC39A11, UIMC1, TGM3, SMARCA5, A2M, RBM22, LAMA5, CCDC171, ACTR6, NPR2, ASTN1, CDC26, CHCHD2, SNRPB

Gene list: T98G
Human, Caucasian, glioblastoma cell line. (Experimental Factor Ontology, EFO_0002085)
Link: https://cellmodelpassports.sanger.ac.uk/passports/SIDM01171
